# PMC9712660-41598 2022 24985 MOESM1 ESM.xlsx-A549 Top 5-Pirfenidone DN

Organism: Homo sapiens
Source: Enrichr library Rummagene signatures
Set type: gene sets mined from supplementary tables of open-access papers
Resource: https://rummagene.com/

Labelled down (577):
RHBDF1, BORCS6, ATF7IP, GSE1, VAC14, NMNAT2, YWHAH, FPR2, CLSTN3, OVOL2, ART3, PLEKHA1, CHP2, SOD2, NSMCE4A, MLXIPL, IQSEC2, PPP1R13L, ITPKB, AGAP1, NECTIN2, PYCARD, FANCE, CPA3, RMDN3,
TPPP, DIPK1A, TFAP2C, PSG1, ZBTB22, SH2D2A, KLF5, GLO1, SPARCL1, DOP1B, PLIN2, CNTNAP2, HOXC13, TRAPPC6A, SLC7A5, GSTM4, NTAN1, ACTN1, COL4A6, ZC3H12A, SLCO4A1, UBAP2, MFGE8, GPNMB, LDAF1,
ARAP1, MEST, ENSA, LHPP, PTPN7, SCYL2, PARVA, KIAA0319, SMAD7, KTN1, AP3B2, KIF21B, TSPAN15, CNTN2, MAP2K7, MED20, RAB15, CRISP3, TMEM45A, CLIC4, NMT1, TNFSF12, SPATA2, NFYA, SPON2,
CNNM2, LIPE, SLC27A6, PRELP, TUT7, HAND2, SEMA4F, OCRL, CST7, CELSR1, SHROOM2, COX7A1, FPR3, NINJ2, AMPD3, ACTR10, ZBED4, CLDN3, LRRC8B, NFASC, HRH1, ESR2, TIE1, COL15A1, RNF125,
MMP12, PSG9, FAM3C, PLN, RAPGEF4, AGAP2, EDA, PPP2R5E, TNFSF9, PLD1, TRIM62, ARNT2, POLD4, GDAP2, UBE2L5, KRT5, SLC2A1, COPS5, TUBA4A, INSM1, TEAD3, LUM, INKA2, RUSC1, GABRB3,
FBXO28, LRIG1, CFB, KCNK5, PRUNE2, ZNF787, GABRG2, CD22, SEC14L5, ASB6, APTX, ANK3, KIF1A, EHMT2, FOXRED2, EPS15L1, SCN2B, HS3ST2, SSBP3, FCGR2C, ARHGAP33, XRCC1, REPS2, FAM234B, BIN2,
NR2E1, STYXL1, SHANK2, ASPH, NEDD4L, RIGI, SVIL, SCMH1, PTPN22, MAPRE2, PUM1, STX1A, S100A8, ZC3H15, ESRP2, SPRR1B, CAMSAP1, TRIB3, IFIH1, GDI1, MYCBP2, KIDINS220, GABRA2, TMEM62, FAM110B,
ACSL5, PDE2A, HPCA, PEX7, IDS, IRF6, ACVR2A, SUMO1, C2CD3, CREB1, RAB3GAP2, FCGR2B, CAMKV, CEBPD, STK26, FKBP1C, CUL4A, CDK5R2, SNPH, ATF3, OTUB2, LYPD3, EPB41L1, SENP6, PDGFRB,
ORC3, IGFBP2, NCDN, UBE2W, BIK, SLC8A2, CSF1, DIAPH2, COL4A5, DYNC1I1, FUT8, PEX1, CD83, PXN, TCEA2, DAB2, PFN1, HECA, RABGAP1, PLEK, DOCK9, DOCK3, H2BC5, ZNF646, ROBO4,
TDP2, PSG3, DAD1, PMEPA1, PHACTR1, ABCD1, PSTPIP2, GTF3C4, PSG7, CEACAM6, AMOTL2, CERS2, FANCG, PPP1R15A, RND3, DTX4, TINF2, CEACAM5, FXYD3, IGF2R, MYOC, CNNM4, TESK2, NCAPD2, NFATC3,
MAP3K5, MARK1, P2RY14, KRT6B, TMEM183BP, CYB5R4, TRAPPC10, TPST2, RABEP1, YBX3, ARFGEF2, ZNF750, ALOX5AP, PLEKHG6, TMPRSS4, PIP5K1C, ST14, MAP4K2, CTF1, PSG8, LITAF, HDHD3, RASGRP3, TRAF5, CHST1,
HLA-DQA1, RASL12, ISOC1, TPSB2, WASL, RAPGEF5, USP5, BMPR2, SIT1, CACNG3, CST6, BID, FMOD, SERPINI1, TERF1, ABCF1, HSD17B4, KIF3C, OSR2, TRIB1, NXPH4, HTRA1, MAPK9, PTPRO, RAB5B,
GRHL2, SNED1, KHDRBS2, MTMR1, TRIM24, GPR153, HPGD, CCDC134, SREBF2, YY1AP1, FCGR2A, DYRK1B, SLC34A2, SPSB1, ZNF638, CDKN2B, KIAA0930, APBB2, CYP2J2, ADARB1, SIN3B, KCNJ3, MREG, TACSTD2, TMEM53,
TNFRSF14, SRD5A1, BCL11A, EFNB2, PHIP, PTPRN, TP53I11, FKBP1A, S100A14, ANKEF1, SUGP1, CYB5A, SGK1, UBE2Q1, ITPKA, ZBTB7B, KCNK3, KCNJ2, GGA3, STAU2, UGT8, EPB41L4B, WDR77, DNAJC6, SH3BP1,
ENG, KIAA0040, BBC3, GUCY1B1, ZNF365, GRM3, HPGDS, PRRG4, PLPP3, TBKBP1, MSH3, MYO1E, ZNF180, PIN1, PHKB, MTRR, MAPRE3, PPP1R11, PARP8, KCNAB2, UVRAG, ARMC1, HLA-DQA2, CELSR3, NUDCD3,
CELSR2, KIF5A, LRP3, FDPS, HSPA9, UBE2L3, PPFIA3, TPD52, PPL, ELMO3, CRYM, ADA, KHSRP, SULT4A1, CHGA, PPFIBP1, KCNJ4, EXTL1, CCL4L2, YWHAZ, ENPP4, GOT2, XCL1, MAP3K13, MYO1B,
ARHGAP44, KCNN3, RGCC, MYH11, ISLR, RNF5, VAT1, RNASE1, SRCAP, RAB38, XCL2, TPSAB1, RAB25, PSG6, CYB5R2, CDKN2A, TTC9, CAMK2A, SGMS1, PLEKHA6, RSF1, SYP, ITPKC, NCSTN, SERTAD3,
PDGFRA, IFT122, CNIH4, PLEKHM2, MEF2D, MAP3K9, CPM, ATP6V1E1, PLA2G4C, EPN2, CCL2, DPT, FLAD1, INTS8, KCNB1, SNX3, VWA5A, ITGB1, AAMDC, DSP, ADM, GNG4, AHNAK2, PIAS3, TMEM183A,
IL1RAPL1, B3GNT3, FAM20B, KCTD17, FKBP4, MAPK8IP2, RNF167, TLN2, SGSM2, TNFSF12-TNFSF13, ELAVL3, DOCK1, NLK, PLAGL2, DMPK, FIG4, EXOC2, RAI14, PSG4, PERP, KCNS3, UBE2G1, OSBPL10, KMO, BSN,
MAP7, CDC42BPA, KHDRBS3, ESM1, CALCOCO1, CXCR6, STARD5, MAST3, ATP2C2, UBE3C, CEACAM7, KRT6C, CCL4, EHMT1, TGM2, GZMA, CABP1, GON4L, PAM, DMAC2, CCL4L1, MYO1D, TTLL7, FYN, ADGRG1,
ADCK2, ITGB6, MFSD6, APOBR, STAP1, PLEKHG3, PRKD2, UNC13A, ETHE1, EXTL3, KDR, TRIM29, KLK1, CLDND1, SV2B, SYN1, TPM4, LAMC2, CCN5, ZFYVE26, TAF5L, GPR37, PSD, JAG1, PLAA,
KRT17, TRIP11, KPNA6, RAP1A, DNTTIP2, SFRP4, THY1, CEACAM1, SIRT2, PGBD5, SLC49A3, DPF1, FHOD3, NPTX1, KRT14, SPRY1, SAYSD1, ACOT13, PAPSS1, RCAN2, SYT13, CELF3, ATP1A3, PAMR1, OLFML2A,
ARID5A, GLI3, EFHD1, RANBP10, KRT6A, NVL, MTO1, JHY, HDAC7, NENF, MCOLN3, TMEM70, LAMA5, MTERF3, TTC13, FABP3, C2, PCSK2, NCR3, RUSF1, CACNA2D1, IL1R1, CHI3L1, PDE6D, NEO1,
CEBPB, METTL25B

Study: PMC9712660
